# MARK1 (microtubule affinity regulating kinase 1)

Organism: Homo sapiens
Source: KEA3, mentha library
Content: binding partners from mentha

Interacting proteins (19):
INCA1 CDH19 MAPT GLYR1 YWHAE YAF2 YWHAB YWHAH MARK2 TCL1B CCDC102B SFN YWHAG GJA5 CERT1 USP21 PRKAA1 HECW2 YWHAZ
